Organism: Saccharomyces cerevisiae S288C
Source: Saccharomyces Genome Database phenotype annotations (part 2 of 9)

Genes whose perturbation gives this phenotype, continued:
- YFR035C: null, systematic mutation set, small defect in vacuolar fragmentation PMID:23383298
- IVY1: null, systematic mutation set, small defect in vacuolar fragmentation PMID:23383298
- YFH7: null, systematic mutation set, small defect in vacuolar fragmentation PMID:23383298
- ISY1: null, systematic mutation set, moderate defect in vacuolar fragmentation PMID:23383298
- LTV1: null, systematic mutation set, moderate defect in vacuolar fragmentation PMID:23383298
- SOA1: null, systematic mutation set, small defect in vacuolar fragmentation PMID:23383298
- GAL1: null, systematic mutation set, small defect in vacuolar fragmentation PMID:23383298
- CLB1: null, systematic mutation set, small defect in vacuolar fragmentation PMID:23383298
- DUR3: null, systematic mutation set, small defect in vacuolar fragmentation PMID:23383298
- SIM1: null, systematic mutation set, small defect in vacuolar fragmentation PMID:23383298
- MIG1: null, systematic mutation set, small defect in vacuolar fragmentation PMID:23383298
- FAB1: misexpression, classical genetics, hypertonic shock, defective hypertonically induced vacuole fragmentation: deep invaginations were formed, but vacuolar PMID:22787281; null, systematic mutation set, very strong defect in vacuolar fragmentation PMID:23383298
- YGR219W: null, systematic mutation set, small defect in vacuolar fragmentation PMID:23383298
- SAT4: null, systematic mutation set, small defect in vacuolar fragmentation PMID:23383298
- PMT3: null, systematic mutation set, small defect in vacuolar fragmentation PMID:23383298
- BOP2: null, systematic mutation set, small defect in vacuolar fragmentation PMID:23383298
- MRP10: null, systematic mutation set, small defect in vacuolar fragmentation PMID:23383298
- SEC22: null, systematic mutation set, small defect in vacuolar fragmentation PMID:23383298
- KTI12: null, systematic mutation set, small defect in vacuolar fragmentation PMID:23383298
- SER1: null, systematic mutation set, small defect in vacuolar fragmentation PMID:23383298
- MRPL25: null, systematic mutation set, small defect in vacuolar fragmentation PMID:23383298
- SAC1: null, systematic mutation set, small defect in vacuolar fragmentation PMID:23383298
- YOR379C: null, systematic mutation set, small defect in vacuolar fragmentation PMID:23383298
- YOR277C: null, systematic mutation set, small defect in vacuolar fragmentation PMID:23383298
- PUT1: null, systematic mutation set, small defect in vacuolar fragmentation PMID:23383298
- MEI4: null, systematic mutation set, small defect in vacuolar fragmentation PMID:23383298
- PET127: null, systematic mutation set, small defect in vacuolar fragmentation PMID:23383298
- CDA1 (chitin deacetylase CDA1): null, systematic mutation set, small defect in vacuolar fragmentation PMID:23383298
- NPR1: null, systematic mutation set, small defect in vacuolar fragmentation PMID:23383298
- PDC1: null, systematic mutation set, small defect in vacuolar fragmentation PMID:23383298
- YNL165W: null, systematic mutation set, small defect in vacuolar fragmentation PMID:23383298
- UBP6: null, systematic mutation set, small defect in vacuolar fragmentation PMID:23383298
- PEX21: null, systematic mutation set, moderate defect in vacuolar fragmentation PMID:23383298
- FLO8: null, systematic mutation set, small defect in vacuolar fragmentation PMID:23383298
- RMD9: null, systematic mutation set, small defect in vacuolar fragmentation PMID:23383298
- RPS28A: null, systematic mutation set, small defect in vacuolar fragmentation PMID:23383298
- FTR1: null, systematic mutation set, small defect in vacuolar fragmentation PMID:23383298
- APE4: null, systematic mutation set, small defect in vacuolar fragmentation PMID:23383298
- YKL118W: null, systematic mutation set, small defect in vacuolar fragmentation PMID:23383298
- YOL029C: null, systematic mutation set, small defect in vacuolar fragmentation PMID:23383298
- PXP3: null, systematic mutation set, small defect in vacuolar fragmentation PMID:23383298
- YGL149W: null, systematic mutation set, small defect in vacuolar fragmentation PMID:23383298
- URK1: null, systematic mutation set, small defect in vacuolar fragmentation PMID:23383298
- YMD8: null, systematic mutation set, small defect in vacuolar fragmentation PMID:23383298
- LFT1: null, systematic mutation set, small defect in vacuolar fragmentation PMID:23383298
- PIN2: null, systematic mutation set, small defect in vacuolar fragmentation PMID:23383298
- SEC66: null, systematic mutation set, small defect in vacuolar fragmentation PMID:23383298
- BUD22: null, systematic mutation set, small defect in vacuolar fragmentation PMID:23383298
- YOR385W (uncharacterized protein): null, systematic mutation set, small defect in vacuolar fragmentation PMID:23383298
- AIM10: null, systematic mutation set, small defect in vacuolar fragmentation PMID:23383298
- RRI1: null, systematic mutation set, small defect in vacuolar fragmentation PMID:23383298
- PTP2: null, systematic mutation set, small defect in vacuolar fragmentation PMID:23383298
- RPL21B: null, systematic mutation set, small defect in vacuolar fragmentation PMID:23383298
- TYE7: null, systematic mutation set, small defect in vacuolar fragmentation PMID:23383298
- NNT1: null, systematic mutation set, small defect in vacuolar fragmentation PMID:23383298
- ATG3: null, systematic mutation set, small defect in vacuolar fragmentation PMID:23383298
- XPT1: null, systematic mutation set, small defect in vacuolar fragmentation PMID:23383298
- YDL023C: null, systematic mutation set, small defect in vacuolar fragmentation PMID:23383298
- RKM3: null, systematic mutation set, small defect in vacuolar fragmentation PMID:23383298
- RDS1: null, systematic mutation set, small defect in vacuolar fragmentation PMID:23383298
- HIS7: null, systematic mutation set, small defect in vacuolar fragmentation PMID:23383298
- MRX21: null, systematic mutation set, small defect in vacuolar fragmentation PMID:23383298
- EPS1: null, systematic mutation set, small defect in vacuolar fragmentation PMID:23383298
- MF(ALPHA)2: null, systematic mutation set, small defect in vacuolar fragmentation PMID:23383298
- CPR2 (peptidylprolyl isomerase CPR2): null, systematic mutation set, small defect in vacuolar fragmentation PMID:23383298
- THI2: null, systematic mutation set, small defect in vacuolar fragmentation PMID:23383298
- RRG7 (Rrg7p): null, systematic mutation set, small defect in vacuolar fragmentation PMID:23383298
- YNR005C: null, systematic mutation set, small defect in vacuolar fragmentation PMID:23383298
- CUE3: null, systematic mutation set, small defect in vacuolar fragmentation PMID:23383298
- GPP1: null, systematic mutation set, small defect in vacuolar fragmentation PMID:23383298
- GTS1: null, systematic mutation set, small defect in vacuolar fragmentation PMID:23383298
- CAX4: null, systematic mutation set, small defect in vacuolar fragmentation PMID:23383298
- PEA2: null, systematic mutation set, small defect in vacuolar fragmentation PMID:23383298
- THP3 (Thp3p): null, systematic mutation set, small defect in vacuolar fragmentation PMID:23383298
- RPL8A: null, systematic mutation set, small defect in vacuolar fragmentation PMID:23383298
- PUB1: null, systematic mutation set, small defect in vacuolar fragmentation PMID:23383298
- VPS72: null, systematic mutation set, small defect in vacuolar fragmentation PMID:23383298
- RSM25: null, systematic mutation set, small defect in vacuolar fragmentation PMID:23383298
- RPS1B: null, systematic mutation set, strong defect in vacuolar fragmentation PMID:23383298
- TPD3: null, systematic mutation set, moderate defect in vacuolar fragmentation PMID:23383298
- COX8: null, systematic mutation set, small defect in vacuolar fragmentation PMID:23383298
- MCH5: null, systematic mutation set, small defect in vacuolar fragmentation PMID:23383298
- ALO1: null, systematic mutation set, small defect in vacuolar fragmentation PMID:23383298
- ATG1: null, systematic mutation set, small defect in vacuolar fragmentation PMID:23383298
- SNX41: null, systematic mutation set, small defect in vacuolar fragmentation PMID:23383298
- MIX17: null, systematic mutation set, strong defect in vacuolar fragmentation PMID:23383298
- PUL3: null, systematic mutation set, small defect in vacuolar fragmentation PMID:23383298
- SHY1: null, systematic mutation set, small defect in vacuolar fragmentation PMID:23383298
- CDC10: null, systematic mutation set, small defect in vacuolar fragmentation PMID:23383298
- OM45: null, systematic mutation set, small defect in vacuolar fragmentation PMID:23383298
- ITR1: null, systematic mutation set, small defect in vacuolar fragmentation PMID:23383298
- HSL1: null, systematic mutation set, small defect in vacuolar fragmentation PMID:23383298
- INO2: null, systematic mutation set, small defect in vacuolar fragmentation PMID:23383298
- ADI1 (acireductone dioxygenase (Ni2+-requiring)): null, systematic mutation set, strong defect in vacuolar fragmentation PMID:23383298
- YIP3: null, systematic mutation set, small defect in vacuolar fragmentation PMID:23383298
- HRK1: null, systematic mutation set, small defect in vacuolar fragmentation PMID:23383298
- SDH1 (succinate dehydrogenase flavoprotein subunit SDH1): null, systematic mutation set, small defect in vacuolar fragmentation PMID:23383298
- RPP1B: null, systematic mutation set, small defect in vacuolar fragmentation PMID:23383298
- YJL213W: null, systematic mutation set, small defect in vacuolar fragmentation PMID:23383298
- MSN2: null, systematic mutation set, small defect in vacuolar fragmentation PMID:23383298
- SED4: null, systematic mutation set, small defect in vacuolar fragmentation PMID:23383298
- CRN1: null, systematic mutation set, small defect in vacuolar fragmentation PMID:23383298
- PFA5 (palmitoyltransferase PFA5): null, systematic mutation set, small defect in vacuolar fragmentation PMID:23383298
- HUL5: null, systematic mutation set, small defect in vacuolar fragmentation PMID:23383298
- YSC83: null, systematic mutation set, small defect in vacuolar fragmentation PMID:23383298
- CAJ1: null, systematic mutation set, small defect in vacuolar fragmentation PMID:23383298
- YEL028W: null, systematic mutation set, small defect in vacuolar fragmentation PMID:23383298
- NUP120 (Nup120p): null, systematic mutation set, small defect in vacuolar fragmentation PMID:23383298
- MMP1: null, systematic mutation set, small defect in vacuolar fragmentation PMID:23383298
- YOR062C: null, systematic mutation set, small defect in vacuolar fragmentation PMID:23383298
- YDR433W: null, systematic mutation set, small defect in vacuolar fragmentation PMID:23383298
- THI22 (putative phosphomethylpyrimidine kinase): null, systematic mutation set, small defect in vacuolar fragmentation PMID:23383298
- VPS4 (AAA family ATPase VPS4): null, systematic mutation set, small defect in vacuolar fragmentation PMID:23383298
- JIP3: null, systematic mutation set, small defect in vacuolar fragmentation PMID:23383298
- ECM38: null, systematic mutation set, small defect in vacuolar fragmentation PMID:23383298
- BOR1: null, systematic mutation set, small defect in vacuolar fragmentation PMID:23383298
- APP1: null, systematic mutation set, small defect in vacuolar fragmentation PMID:23383298
- CLB5: null, systematic mutation set, small defect in vacuolar fragmentation PMID:23383298
- GYP6: null, systematic mutation set, small defect in vacuolar fragmentation PMID:23383298
- BLS1: null, systematic mutation set, small defect in vacuolar fragmentation PMID:23383298
- LUG1: null, systematic mutation set, small defect in vacuolar fragmentation PMID:23383298
- KEL3 (Kel3p): null, systematic mutation set, small defect in vacuolar fragmentation PMID:23383298
- UBP11: null, systematic mutation set, small defect in vacuolar fragmentation PMID:23383298
- YNL319W: null, systematic mutation set, small defect in vacuolar fragmentation PMID:23383298
- YGR045C: null, systematic mutation set, small defect in vacuolar fragmentation PMID:23383298
- PRR2: null, systematic mutation set, small defect in vacuolar fragmentation PMID:23383298
- MKK1: null, systematic mutation set, small defect in vacuolar fragmentation PMID:23383298
- IRC6: null, systematic mutation set, small defect in vacuolar fragmentation PMID:23383298
- LRS4 (Lrs4p): null, systematic mutation set, small defect in vacuolar fragmentation PMID:23383298
- CPP2: null, systematic mutation set, small defect in vacuolar fragmentation PMID:23383298
- VHS3: null, systematic mutation set, small defect in vacuolar fragmentation PMID:23383298
- RPL14A: null, systematic mutation set, small defect in vacuolar fragmentation PMID:23383298
- YPT31: null, systematic mutation set, moderate defect in vacuolar fragmentation PMID:23383298
- MET6: null, systematic mutation set, small defect in vacuolar fragmentation PMID:23383298
- RPL16A: null, systematic mutation set, small defect in vacuolar fragmentation PMID:23383298
- GRH1: null, systematic mutation set, small defect in vacuolar fragmentation PMID:23383298
- PGC1: null, systematic mutation set, small defect in vacuolar fragmentation PMID:23383298
- RPS25A: null, systematic mutation set, small defect in vacuolar fragmentation PMID:23383298
- PEX7: null, systematic mutation set, small defect in vacuolar fragmentation PMID:23383298
- CBF1 (Cbf1p): null, systematic mutation set, small defect in vacuolar fragmentation PMID:23383298
- SSQ1: null, systematic mutation set, small defect in vacuolar fragmentation PMID:23383298
- YLR428C: null, systematic mutation set, small defect in vacuolar fragmentation PMID:23383298
- GAL10 (bifunctional UDP-glucose 4-epimerase/aldose 1-epimerase): null, systematic mutation set, small defect in vacuolar fragmentation PMID:23383298
- MNN14: null, systematic mutation set, very strong defect in vacuolar fragmentation PMID:23383298
- SED1: null, systematic mutation set, small defect in vacuolar fragmentation PMID:23383298
- IMP1: null, systematic mutation set, small defect in vacuolar fragmentation PMID:23383298
- RPL39: null, systematic mutation set, small defect in vacuolar fragmentation PMID:23383298
- NOT5: null, systematic mutation set, very strong defect in vacuolar fragmentation PMID:23383298
- PET117: null, systematic mutation set, small defect in vacuolar fragmentation PMID:23383298
- YML122C: null, systematic mutation set, small defect in vacuolar fragmentation PMID:23383298
- CDC73: null, systematic mutation set, strong defect in vacuolar fragmentation PMID:23383298
- NVJ1: null, systematic mutation set, small defect in vacuolar fragmentation PMID:23383298
- YDL050C: null, systematic mutation set, moderate defect in vacuolar fragmentation PMID:23383298
- GLY1 (threonine aldolase GLY1): null, systematic mutation set, small defect in vacuolar fragmentation PMID:23383298
- YDR514C: null, systematic mutation set, small defect in vacuolar fragmentation PMID:23383298
- RPL11B: null, systematic mutation set, small defect in vacuolar fragmentation PMID:23383298
- VTA1: null, systematic mutation set, strong defect in vacuolar fragmentation PMID:23383298
- SUT1: null, systematic mutation set, small defect in vacuolar fragmentation PMID:23383298
- FYV8: null, systematic mutation set, small defect in vacuolar fragmentation PMID:23383298
- PBI2: null, systematic mutation set, small defect in vacuolar fragmentation PMID:23383298
- VMA21: null, systematic mutation set, small defect in vacuolar fragmentation PMID:23383298
- BAR1: null, systematic mutation set, small defect in vacuolar fragmentation PMID:23383298
- IDP1 (isocitrate dehydrogenase (NADP(+)) IDP1): null, systematic mutation set, small defect in vacuolar fragmentation PMID:23383298
- TDA9: null, systematic mutation set, small defect in vacuolar fragmentation PMID:23383298
- GRX2: null, systematic mutation set, small defect in vacuolar fragmentation PMID:23383298
- LRP1: null, systematic mutation set, small defect in vacuolar fragmentation PMID:23383298
- SAE2: null, systematic mutation set, small defect in vacuolar fragmentation PMID:23383298
- PEX6: null, systematic mutation set, small defect in vacuolar fragmentation PMID:23383298
- SYG1: null, systematic mutation set, small defect in vacuolar fragmentation PMID:23383298
- MSH6: null, systematic mutation set, small defect in vacuolar fragmentation PMID:23383298
- RPL6A: null, systematic mutation set, small defect in vacuolar fragmentation PMID:23383298
- RPS22A: null, systematic mutation set, small defect in vacuolar fragmentation PMID:23383298
- FRE8: null, systematic mutation set, small defect in vacuolar fragmentation PMID:23383298
- PXL1: null, systematic mutation set, small defect in vacuolar fragmentation PMID:23383298
- ETP1: null, systematic mutation set, small defect in vacuolar fragmentation PMID:23383298
- YNL011C: null, systematic mutation set, small defect in vacuolar fragmentation PMID:23383298
- OST3: null, systematic mutation set, small defect in vacuolar fragmentation PMID:23383298
- SRC1: null, systematic mutation set, small defect in vacuolar fragmentation PMID:23383298
- ASH1: null, systematic mutation set, small defect in vacuolar fragmentation PMID:23383298
- FBP1: null, systematic mutation set, small defect in vacuolar fragmentation PMID:23383298
- AIM34: null, systematic mutation set, strong defect in vacuolar fragmentation PMID:23383298
- PTK1: null, systematic mutation set, small defect in vacuolar fragmentation PMID:23383298
- YBR300C: null, systematic mutation set, small defect in vacuolar fragmentation PMID:23383298
- DET1: null, systematic mutation set, small defect in vacuolar fragmentation PMID:23383298
- DUG3: null, systematic mutation set, small defect in vacuolar fragmentation PMID:23383298
- CNB1: null, systematic mutation set, small defect in vacuolar fragmentation PMID:23383298
- SNI445: null, systematic mutation set, small defect in vacuolar fragmentation PMID:23383298
- DNF3: null, systematic mutation set, small defect in vacuolar fragmentation PMID:23383298
- TOF1: null, systematic mutation set, small defect in vacuolar fragmentation PMID:23383298
- TDA7: null, systematic mutation set, small defect in vacuolar fragmentation PMID:23383298
- YOR296W (uncharacterized protein): null, systematic mutation set, small defect in vacuolar fragmentation PMID:23383298
- YJL163C: null, systematic mutation set, small defect in vacuolar fragmentation PMID:23383298
- CCR4: null, systematic mutation set, small defect in vacuolar fragmentation PMID:23383298
- RTT101: null, systematic mutation set, small defect in vacuolar fragmentation PMID:23383298
- NAS2 (Nas2p): null, systematic mutation set, small defect in vacuolar fragmentation PMID:23383298
- IRC22: null, systematic mutation set, moderate defect in vacuolar fragmentation PMID:23383298
- SCS7: null, systematic mutation set, small defect in vacuolar fragmentation PMID:23383298
- SPO21: null, systematic mutation set, small defect in vacuolar fragmentation PMID:23383298
- YDR042C: null, systematic mutation set, small defect in vacuolar fragmentation PMID:23383298
- SLM6: null, systematic mutation set, small defect in vacuolar fragmentation PMID:23383298
- CCM1: null, systematic mutation set, small defect in vacuolar fragmentation PMID:23383298
- PET191: null, systematic mutation set, small defect in vacuolar fragmentation PMID:23383298
- ECI1: null, systematic mutation set, small defect in vacuolar fragmentation PMID:23383298
- ADA2: null, systematic mutation set, moderate defect in vacuolar fragmentation PMID:23383298
- IDH2: null, systematic mutation set, small defect in vacuolar fragmentation PMID:23383298
- ADH7: null, systematic mutation set, small defect in vacuolar fragmentation PMID:23383298
- YMR135W-A: null, systematic mutation set, small defect in vacuolar fragmentation PMID:23383298
- YJL119C: null, systematic mutation set, small defect in vacuolar fragmentation PMID:23383298
- YOR333C: null, systematic mutation set, small defect in vacuolar fragmentation PMID:23383298
- HEF3: null, systematic mutation set, small defect in vacuolar fragmentation PMID:23383298
- VTH1: null, systematic mutation set, small defect in vacuolar fragmentation PMID:23383298
- IZH3 (Izh3p): null, systematic mutation set, small defect in vacuolar fragmentation PMID:23383298
- SPS22: null, systematic mutation set, small defect in vacuolar fragmentation PMID:23383298
- NIP100: null, systematic mutation set, small defect in vacuolar fragmentation PMID:23383298
- AEP2 (Aep2p): null, systematic mutation set, small defect in vacuolar fragmentation PMID:23383298
- KXD1: null, systematic mutation set, moderate defect in vacuolar fragmentation PMID:23383298
- PIL1: null, systematic mutation set, small defect in vacuolar fragmentation PMID:23383298
- ADH2: null, systematic mutation set, small defect in vacuolar fragmentation PMID:23383298
- ASN2: null, systematic mutation set, small defect in vacuolar fragmentation PMID:23383298
- PKH3: null, systematic mutation set, small defect in vacuolar fragmentation PMID:23383298
- HOB2: null, systematic mutation set, small defect in vacuolar fragmentation PMID:23383298
- PAU8: null, systematic mutation set, small defect in vacuolar fragmentation PMID:23383298
- RKM4 (ribosomal lysine N-methyltransferase): null, systematic mutation set, small defect in vacuolar fragmentation PMID:23383298
- GSM1: null, systematic mutation set, small defect in vacuolar fragmentation PMID:23383298
- PUS6: null, systematic mutation set, small defect in vacuolar fragmentation PMID:23383298
- DPC25: null, systematic mutation set, small defect in vacuolar fragmentation PMID:23383298
- TKL1: null, systematic mutation set, small defect in vacuolar fragmentation PMID:23383298
- ALG5: null, systematic mutation set, small defect in vacuolar fragmentation PMID:23383298
- SSE1: null, systematic mutation set, small defect in vacuolar fragmentation PMID:23383298
- SWI3: null, systematic mutation set, small defect in vacuolar fragmentation PMID:23383298
- SCM4 (Scm4p): null, systematic mutation set, small defect in vacuolar fragmentation PMID:23383298
- BTT1: null, systematic mutation set, small defect in vacuolar fragmentation PMID:23383298
- YOL162W: null, systematic mutation set, small defect in vacuolar fragmentation PMID:23383298
- MRP13: null, systematic mutation set, moderate defect in vacuolar fragmentation PMID:23383298
- YDR445C: null, systematic mutation set, moderate defect in vacuolar fragmentation PMID:23383298
- BSD2: null, systematic mutation set, small defect in vacuolar fragmentation PMID:23383298
- GDH1: null, systematic mutation set, small defect in vacuolar fragmentation PMID:23383298
- IES1: null, systematic mutation set, small defect in vacuolar fragmentation PMID:23383298
- PMT7: null, systematic mutation set, small defect in vacuolar fragmentation PMID:23383298
- GET1 (GET complex subunit GET1): null, systematic mutation set, small defect in vacuolar fragmentation PMID:23383298
- ARG3: null, systematic mutation set, small defect in vacuolar fragmentation PMID:23383298
- YMR209C: null, systematic mutation set, small defect in vacuolar fragmentation PMID:23383298
- TPM1: null, systematic mutation set, small defect in vacuolar fragmentation PMID:23383298
- ARR3: null, systematic mutation set, small defect in vacuolar fragmentation PMID:23383298
- MID1: null, systematic mutation set, small defect in vacuolar fragmentation PMID:23383298
- PLB3: null, systematic mutation set, moderate defect in vacuolar fragmentation PMID:23383298
- YPQ1: null, systematic mutation set, small defect in vacuolar fragmentation PMID:23383298
- CAP2: null, systematic mutation set, small defect in vacuolar fragmentation PMID:23383298
- FAT1: null, systematic mutation set, small defect in vacuolar fragmentation PMID:23383298
- END3: null, systematic mutation set, small defect in vacuolar fragmentation PMID:23383298
- VID28: null, systematic mutation set, small defect in vacuolar fragmentation PMID:23383298
- HIR3: null, systematic mutation set, small defect in vacuolar fragmentation PMID:23383298
- PUF6: null, systematic mutation set, small defect in vacuolar fragmentation PMID:23383298
- MMR1: null, systematic mutation set, small defect in vacuolar fragmentation PMID:23383298
- PEX8: null, systematic mutation set, small defect in vacuolar fragmentation PMID:23383298
- YIL059C: null, systematic mutation set, small defect in vacuolar fragmentation PMID:23383298
- DSC3: null, systematic mutation set, small defect in vacuolar fragmentation PMID:23383298
- SRF1: null, systematic mutation set, small defect in vacuolar fragmentation PMID:23383298
- HOG1: null, systematic mutation set, small defect in vacuolar fragmentation PMID:23383298
- SBP1 (Sbp1p): null, systematic mutation set, small defect in vacuolar fragmentation PMID:23383298
- ADE6: null, systematic mutation set, small defect in vacuolar fragmentation PMID:23383298
- GID8: null, systematic mutation set, small defect in vacuolar fragmentation PMID:23383298
- TGS1 (RNA methyltransferase): null, systematic mutation set, small defect in vacuolar fragmentation PMID:23383298
- ATE1: null, systematic mutation set, small defect in vacuolar fragmentation PMID:23383298
- TSR2: null, systematic mutation set, small defect in vacuolar fragmentation PMID:23383298
- BIL1 (Bil1p): null, systematic mutation set, small defect in vacuolar fragmentation PMID:23383298
- GUP1: null, systematic mutation set, small defect in vacuolar fragmentation PMID:23383298
- ATG2: null, systematic mutation set, small defect in vacuolar fragmentation PMID:23383298
- PTC5: null, systematic mutation set, small defect in vacuolar fragmentation PMID:23383298
- YNL296W: null, systematic mutation set, small defect in vacuolar fragmentation PMID:23383298
- RAD52: null, systematic mutation set, small defect in vacuolar fragmentation PMID:23383298
- MLP1: null, systematic mutation set, small defect in vacuolar fragmentation PMID:23383298
- MEK1: null, systematic mutation set, very strong defect in vacuolar fragmentation PMID:23383298
- NPP2: null, systematic mutation set, small defect in vacuolar fragmentation PMID:23383298
- YBR053C: null, systematic mutation set, small defect in vacuolar fragmentation PMID:23383298
- YDR095C: null, systematic mutation set, small defect in vacuolar fragmentation PMID:23383298
- MZM1 (Mzm1p): null, systematic mutation set, small defect in vacuolar fragmentation PMID:23383298
- LEO1: null, systematic mutation set, small defect in vacuolar fragmentation PMID:23383298
- TPK1: null, systematic mutation set, moderate defect in vacuolar fragmentation PMID:23383298
- YCL046W: null, systematic mutation set, small defect in vacuolar fragmentation PMID:23383298
- PHO92: null, systematic mutation set, small defect in vacuolar fragmentation PMID:23383298
- TIF3: null, systematic mutation set, small defect in vacuolar fragmentation PMID:23383298
- PSD1: null, systematic mutation set, small defect in vacuolar fragmentation PMID:23383298
- CPA1: null, systematic mutation set, very strong defect in vacuolar fragmentation PMID:23383298
- YGR069W: null, systematic mutation set, small defect in vacuolar fragmentation PMID:23383298
- NIF3: null, systematic mutation set, small defect in vacuolar fragmentation PMID:23383298
- YPL114W: null, systematic mutation set, moderate defect in vacuolar fragmentation PMID:23383298
- YCF1 (ATP-binding cassette glutathione S-conjugate transporter YCF1): null, systematic mutation set, small defect in vacuolar fragmentation PMID:23383298

Phenotype: vacuolar morphology: abnormal (sodium chloride)
Parent terms: is a vacuolar morphology: abnormal
